Set: HP_ANARTHRIA
Species: Homo sapiens
Database: MSigDB 2026.2.Hs, Human Phenotype Ontology
Description: Anarthria. A defect in the motor ability that enables speech. [https://orcid.org/0000-0002-0736-9199]
Exact source: HP:0002425

Members (26):
- TARDBP (TAR DNA binding protein)
- TBCE (tubulin folding cofactor E)
- KMT2B (lysine methyltransferase 2B)
- RRP12 (ribosomal RNA processing 12 homolog)
- SYNE1 (spectrin repeat containing nuclear envelope protein 1)
- ERLIN1 (ER lipid raft associated 1)
- DNAJC6 (DnaJ heat shock protein family (Hsp40) member C6)
- UBQLN2 (ubiquilin 2)
- ALS2 (alsin Rho guanine nucleotide exchange factor ALS2)
- ATP13A2 (ATPase cation transporting 13A2)
- SYNJ1 (synaptojanin 1)
- SPTLC1 (serine palmitoyltransferase long chain base subunit 1)
- UBA1 (ubiquitin like modifier activating enzyme 1)
- SPTLC2 (serine palmitoyltransferase long chain base subunit 2)
- GNE (glucosamine (UDP-N-acetyl)-2-epimerase/N-acetylmannosamine kinase)
- TRMT2B (tRNA methyltransferase 2B)
- PODXL (podocalyxin like)
- SIGMAR1 (sigma receptor chaperone 1)
- NAA60 (N-alpha-acetyltransferase 60, NatF catalytic subunit)
- FUS (FUS DNA/RNA binding protein)
- SPG11 (SPG11 vesicle trafficking associated, spatacsin)
- FA2H (fatty acid 2-hydroxylase)
- DST (dystonin)
- ALDH18A1 (aldehyde dehydrogenase 18 family member A1)
- SORD (sorbitol dehydrogenase)
- FTL (ferritin light chain)
